PID_UPA_UPAR_PATHWAY
Rattus norvegicus, MSigDB C2, Enrichment Map gene sets

Note: members projected from human orthologs

Genes (36):
Bcar1, Crk, Ctrc, Ctsg, Egfr, Elane, Fga, Fgb, Fgg, Fn1, Fpr1, Fpr2, Fpr3, Gpld1, Hgf, Itga3, Itga5, Itgam, Itgav, Itgb1, Itgb2, Klk4, Lrp1, Mmp12, Mmp13,
Mmp3, Mmp9, Pdgfrb, Plau, Plg, Rac1, Serpine1, Src, Tgfb1, Vldlr, Vtn
